increased apoptosis in tail somite
Xenopus laevis, Xenbase phenotype annotations

An increased occurrence of apoptotic process in tail somite.

Identifier: XPO:0134046

Genes whose perturbation gives this phenotype (1):
- thra.L (thyroid hormone receptor alpha L homeolog): DNA injection PMID:12761852
